Organism: Homo sapiens
Source: Human Phenotype Ontology gene annotations

Genes with this phenotype in their diseases (9):
- CRYGB (crystallin gamma B): cataract 39 multiple types (OMIM:615188, 2/7)
- COL4A3 (collagen type IV alpha 3 chain): autosomal dominant Alport syndrome (OMIM:104200)
- HSF4 (heat shock transcription factor 4): cataract 5 multiple types (OMIM:116800)
- DBR1 (debranching RNA lariats 1): xerosis and growth failure with immune and pulmonary dysfunction syndrome (OMIM:620510, 1/4)
- EBP (EBP cholestenol delta-isomerase): MEND syndrome (OMIM:300960, 1/1)
- LZTR1 (leucine zipper like post translational regulator 1): Noonan syndrome 2 (OMIM:605275, 1/20)
- TAOK1 (TAO kinase 1): developmental delay with or without intellectual impairment or behavioral abnormalities (OMIM:619575, 1/20)
- HS2ST1 (heparan sulfate 2-O-sulfotransferase 1): neurofacioskeletal syndrome with or without renal agenesis (OMIM:619194, 1/4)
- MIR184 (microRNA 184): EDICT syndrome (OMIM:614303, 18/18)

Phenotype: Anterior polar cataract
A polar cataract that affects the anterior pole of the lens.
Identifier: HP:0001134
Synonyms: Polar cataract, anterior
Parent terms: is a Polar cataract
